# histone H4K20 demethylase activity

Organism: Homo sapiens
Source: Gene Ontology annotations
Aspect: molecular function
Evidence codes: EXP inferred from experiment; IBA biological aspect of ancestor; IDA direct assay; IEA electronic annotation; ISS sequence or structural similarity

Catalysis of the removal of the methyl group from a modified lysine residue at position 20 of the histone H4 protein. This is a dioxygenase reaction that is dependent on Fe(II) and 2-oxoglutarate.

Genes annotated directly (7):
- KDM1A (lysine demethylase 1A): enables, EXP PMID:26214369; IDA PMID:26214369; IEA
- PHF2 (PHD finger protein 2): enables, ISS; IEA
- RAD23B (RAD23 nucleotide excision repair protein B): enables, IDA PMID:32209475; IEA
- RSBN1 (round spermatid basic protein 1): enables, ISS; IBA; IEA
- PHF8 (PHD finger protein 8): enables, IDA PMID:20622853; EXP PMID:20622854; IEA
- KDM7A (lysine demethylase 7A): enables, IDA PMID:20622853; IEA
- RAD23A (RAD23 nucleotide excision repair protein A): enables, IDA PMID:32209475; IEA

Identifier: GO:0035575
Synonyms: histone demethylase activity (H4-K20 specific); histone demethylase activity (H4K20-specific); histone H4-K20 demethylase activity; histone H4-methyl-lysine-20 demethylase activity; histone H4K20me demethylase activity
Parent terms: is a 2-oxoglutarate-dependent dioxygenase activity; is a histone H4 demethylase activity
